Organism: Homo sapiens
Source: Alliance of Genome Resources disease annotations
Evidence codes: IAGP association of genotype and phenotype; IDA direct assay; IEP expression pattern

Associated genes (41):
- DEFB4A (defensin beta 4A): marker, IEP PMID:17000097
- TNF (tumor necrosis factor): implicated, IAGP PMID:20070603; IDA PMID:15653992
- TGFB1 (transforming growth factor beta 1): implicated, IAGP PMID:17785866
- TLR2 (toll like receptor 2): marker, IEP PMID:20813038; IEP PMID:22878868
- CXCL10 (C-X-C motif chemokine ligand 10): marker, IEP PMID:17550373; IEP PMID:9834133
- CCL5 (C-C motif chemokine ligand 5): marker, IEP PMID:10384061
- NTRK1 (neurotrophic receptor tyrosine kinase 1): marker, IEP PMID:16315781
- DEFB1 (defensin beta 1): marker, IEP PMID:17000097
- TNFRSF1B (TNF receptor superfamily member 1B): marker, IEP PMID:21508170
- CXCL9 (C-X-C motif chemokine ligand 9): marker, IEP PMID:17550373
- CCR7 (C-C motif chemokine receptor 7): marker, IEP PMID:12626344
- HLA-DRB1 (major histocompatibility complex, class II, DR beta 1): implicated, IAGP PMID:15881283
- NR3C1 (nuclear receptor subfamily 3 group C member 1): marker, IEP PMID:2255800
- CFTR (CF transmembrane conductance regulator): implicated, IAGP PMID:20722470
- IL18R1 (interleukin 18 receptor 1): marker, IEP PMID:14641797
- C3 (complement C3): marker, IEP PMID:18069416
- GC (GC vitamin D binding protein): marker, IEP PMID:27566455
- CHI3L1 (chitinase 3 like 1): marker, IEP PMID:15763444
- CXCL5 (C-X-C motif chemokine ligand 5): marker, IEP PMID:17052298
- ADA (adenosine deaminase): marker, IEP PMID:10410539
- CCR5 (C-C motif chemokine receptor 5): marker, IEP PMID:11790661 | implicated, IAGP PMID:19679608
- CXCR3 (C-X-C motif chemokine receptor 3): marker, IEP PMID:9834133
- ABO (ABO, alpha 1-3-N-acetylgalactosaminyltransferase and alpha 1-3-galactosyltransferase): implicated, IAGP PMID:9036208
- IL15 (interleukin 15): marker, IEP PMID:11742275
- CCL19 (C-C motif chemokine ligand 19): marker, IEP PMID:12626344
- CRP (C-reactive protein): marker, IEP PMID:21086905
- NGF (nerve growth factor): marker, IEP PMID:21059230; IEP PMID:16315781
- NTF3 (neurotrophin 3): marker, IEP PMID:16315781; IEP PMID:21059230
- MUC1 (mucin 1, cell surface associated): marker, IEP PMID:14665489
- BDNF (brain derived neurotrophic factor): marker, IEP PMID:16315781
- NOD2 (nucleotide binding oligomerization domain containing 2): implicated, IAGP PMID:19679608
- VIP (vasoactive intestinal peptide): implicated, IDA PMID:20442436
- HMOX1 (heme oxygenase 1): marker, IEP PMID:19453654
- LTA (lymphotoxin alpha): implicated, IAGP PMID:15713215
- TNC (tenascin C): marker, IEP PMID:9780295
- IL1RN (interleukin 1 receptor antagonist): marker, IEP PMID:8239179
- EGR1 (early growth response 1): marker, IEP PMID:16933469
- SFTPA1 (surfactant protein A1): marker, IEP PMID:10543276
- NOS2 (nitric oxide synthase 2): marker, IEP PMID:11789718
- IL18 (interleukin 18): marker, IEP PMID:11174201; IEP PMID:16734560
- CXCL11 (C-X-C motif chemokine ligand 11): marker, IEP PMID:17550373

Shown not to apply (1):
- CYBA (cytochrome b-245 alpha chain): not implicated, IAGP PMID:16608528

Disease: pulmonary sarcoidosis
A sarcoidosis that is characterized by noncaseating granulomatous infiltration of the lungs and supporting lymph nodes, bilateral hilar adenopathy, and pulmonary issues, has symptom shortness of breath, fatigue, wheezing, and chronic cough, and develops_from a type IV hypersensitivity reaction.
Identifier: DOID:13406
Synonyms: lung sarcoidosis
Parent terms: is a sarcoidosis; is a interstitial lung disease
